Organism: Rattus norvegicus
Source: Alliance of Genome Resources disease annotations
Evidence codes: IEA electronic annotation

Associated genes (2):
- Krt86 (keratin 86): implicated via orthology, IEA based on KRT86 (Hsa)
- Krt87 (keratin 87): implicated via orthology, IEA based on KRT86 (Hsa)

Disease: monilethrix 1
A hair disease that is characterized by beading of the hair shaft caused by periodic constrictions and that has material basis in heterozygous mutation in the hair cortex keratin gene KRT86 on chromosome 12q13.
Identifier: DOID:0061145
Synonyms: MNLIX1
Parent terms: is a monilethrix
